# maturation

Organism: Homo sapiens
Source: Harmonizome dataset Phosphosite Textmining Biological Term Annotations
Set type: biological term
Association: protein-biological term associations by occurrence of biological term in abstracts of publications describing phosphosite on protein
Measurement: association by text-mining

Genes (162):
DLG4 MTMR2 NFKBIA EEF2 ITPR1 SOX9 EPHB1 BCAR1 AICDA MCM2 APLP2 MAF1 PRKAA2 CD19 PCNT IKBKB KALRN ETV1 PAK1 PRKAA1 ITGB1 LYN ADAM17 AKT1 GATA1
PRKCA PACSIN1 MOS CFTR PRKCE CAMK2A BACE1 NDEL1 PIN1 MAPT DDX5 LRP6 SLAMF1 APP ABI1 THOC5 AKTIP LCK RUNX1 DAG1 CERT1 CCT2 CCND3 CDK16 ITGB3
SCG5 LMNA STAT5A CTNNB1 PDE3A SPAG5 RELA CASP2 GPI PCBP2 GMFG PML IRF4 PLK1 FEN1 AURKB CDK2 PIP5K1C CDH5 PAG1 ARHGEF15 RAF1 CNN3 MAPK3 NEK2
ETS1 PRKD1 VIM OSBP MECP2 EGFR M6PR GRIA4 CASP1 BCL6 NFE2 FLI1 PLSCR1 TPD52 VCL H3C1 CREB1 PRMT3 PRKACA E2F1 EIF6 FOXL2 DUOX1 EPOR PXN
CEACAM1 NGEF BTK RPS6 MAPK14 PPP1R12A CDK5R1 FURIN LAT CDK11B MAFA PTK2 DCTN1 MBP NUMB MAPK1 SSB SHC1 WEE2 SQSTM1 FMR1 ACTN1 RUNX3 MYL9 CDK1
CASP8 CDKN1A CSF1R BORA GMFB ACTN4 F3 VAV1 AQP2 POLR2A F11R GIT1 CYBA TACC3 UNG NEDD1 ERMN CCDC124 AURKA BRAF CANX PTPN11 NINL ARHGEF7 INCA1
CDC25B SRC CHUK JAK2 CBL MYBBP1A GSK3B RPS3 OLIG1 HSP90AA1 RHOB MPL
